# enamel pits

Organism: Mus musculus
Source: Mouse Genome Informatics, Mammalian Phenotype annotations of single-gene genotypes

presence of small depressions in the dental enamel

Genes whose perturbation gives this phenotype (4):
- Fam20a (FAM20A, golgi associated secretory pathway pseudokinase): Fam20a<tm1Lex>/Fam20a<tm1Lex> PMID:22732358
- Itga11 (integrin alpha 11): Itga11<tm1Dgul>/Itga11<tm1Dgul> PMID:17420280
- Amelx (amelogenin, X-linked): Amelx<Rgsc888>/Y PMID:20067920
- Lamc2 (laminin, gamma 2): Lamc2<jeb>/Lamc2<jeb> PMID:20336083

Identifier: MP:0030460
Synonyms: dental enamel pits; dental enamel pitting; pitting of tooth enamel; tooth enamel pits
Parent terms: is a abnormal enamel morphology
